# skeletal muscle thin filament assembly

Organism: Gallus gallus
Source: Gene Ontology annotations
Aspect: biological process
Evidence codes: IBA biological aspect of ancestor; IEA electronic annotation; ISS sequence or structural similarity

The aggregation, arrangement and bonding together of proteins to form the actin-based thin filaments of myofibrils in skeletal muscle.

Genes annotated directly (6):
- A0A8V0Y055: involved in, IBA
- A0A8V0ZUU8: involved in, IEA
- ACTA1 (actin alpha 1, skeletal muscle): involved in, ISS; IBA
- LMOD3 (leiomodin 3): involved in, IEA
- PROX1 (prospero homeobox 1): involved in, IEA
- TCAP (titin-cap): involved in, IBA; IEA

Identifier: GO:0030240
Parent terms: is a actin filament organization; part of skeletal myofibril assembly
